Organism: Nakaseomyces glabratus CBS 138
Source: Gene Ontology annotations
Aspect: molecular function
Evidence codes: IEA electronic annotation

Genes annotated directly (1):
- CAGL0D00814g: enables, IEA

GO term: SUMO conjugating enzyme activity
Isoenergetic transfer of SUMO from one protein to another via the reaction X-SUMO + Y = Y-SUMO + X, where both the X-SUMO and Y-SUMO linkages are thioester bonds between the C-terminal amino acid of SUMO and a sulfhydryl side group of a cysteine residue.
Identifier: GO:0061656
Parent terms: is a SUMO transferase activity; is a ubiquitin-like protein conjugating enzyme activity
